Disease: MYELOPROLIFERATIVE SYNDROME, TRANSIENT
Organism: Homo sapiens
Source: DisGeNET, all sources
Class: Neoplastic Process
UMLS: C1834582

Score 0.3 or more (1):
- GATA1 (GATA binding protein 1)

Score 0.1 to 0.3 (1):
- TTN (titin)

Score below 0.1, mostly text-mined (103):
- TAM (Myeloproliferative syndrome, transient (transient abnormal)
- ESR1 (estrogen receptor 1)
- GAS6 (growth arrest specific 6)
- CAPN3 (calpain 3)
- CCL2 (C-C motif chemokine ligand 2)
- TGFB1 (transforming growth factor beta 1)
- CTNNB1 (catenin beta 1)
- MAP3K10 (mitogen-activated protein kinase kinase kinase 10)
- MPST (mercaptopyruvate sulfurtransferase)
- NFKB1 (nuclear factor kappa B subunit 1)
- VEGFA (vascular endothelial growth factor A)
- MSTO1 (misato mitochondrial distribution and morphology regulator 1)
- ABL1 (ABL proto-oncogene 1, non-receptor tyrosine kinase)
- AKT1 (AKT serine/threonine kinase 1)
- APC (APC regulator of Wnt signaling pathway)
- APOE (apolipoprotein E)
- APP (amyloid beta precursor protein)
- ARHGDIA (Rho GDP dissociation inhibitor alpha)
- AXL (AXL receptor tyrosine kinase)
- CCND1 (cyclin D1)
- BCL2 (BCL2 apoptosis regulator)
- FOXL2 (forkhead box L2)
- CASP3 (caspase 3)
- CD40 (CD40 molecule)
- CDK1 (cyclin dependent kinase 1)
- COL4A3 (collagen type IV alpha 3 chain)
- COMT (catechol-O-methyltransferase)
- CUX1 (cut like homeobox 1)
- CYP2D6 (cytochrome P450 family 2 subfamily D member 6 (gene/pseudogene))
- CYP19A1 (cytochrome P450 family 19 subfamily A member 1)
- EGFR (epidermal growth factor receptor)
- ERG (ETS transcription factor ERG)
- EZH2 (enhancer of zeste 2 polycomb repressive complex 2 subunit)
- FANCD2 (FA complementation group D2)
- FOXM1 (forkhead box M1)
- NR5A1 (nuclear receptor subfamily 5 group A member 1)
- GHR (growth hormone receptor)
- GPER1 (G protein-coupled estrogen receptor 1)
- GTF2H1 (general transcription factor IIH subunit 1)
- HSPA5 (heat shock protein family A (Hsp70) member 5)
- IGF1 (insulin like growth factor 1)
- IGFBP1 (insulin like growth factor binding protein 1)
- IL3 (interleukin 3)
- IL6 (interleukin 6)
- CXCL8 (C-X-C motif chemokine ligand 8)
- CXCR2 (C-X-C motif chemokine receptor 2)
- ITGA2B (integrin subunit alpha 2b)
- ITGAL (integrin subunit alpha L)
- JAK3 (Janus kinase 3)
- KISS1 (KiSS-1 metastasis suppressor)
- KIT (KIT proto-oncogene, receptor tyrosine kinase)
- MDM2 (MDM2 proto-oncogene)
- MMP9 (matrix metallopeptidase 9)
- MPL (MPL proto-oncogene, thrombopoietin receptor)
- MYCN (MYCN proto-oncogene, bHLH transcription factor)
- OVGP1 (oviductal glycoprotein 1)
- PCNA (proliferating cell nuclear antigen)
- PSMB6 (proteasome 20S subunit beta 6)
- PTPN11 (protein tyrosine phosphatase non-receptor type 11)
- CCL5 (C-C motif chemokine ligand 5)
- ZEB1 (zinc finger E-box binding homeobox 1)
- THPO (thrombopoietin)
- TNF (tumor necrosis factor)
- TP53 (tumor protein p53)
- TYRO3 (TYRO3 protein tyrosine kinase)
- VCP (valosin containing protein)
- VIM (vimentin)
- WT1 (WT1 transcription factor)
- YY1 (YY1 transcription factor)
- NRIP1 (nuclear receptor interacting protein 1)
- ARHGEF7 (Rho guanine nucleotide exchange factor 7)
- SQSTM1 (sequestosome 1)
- CCNE2 (cyclin E2)
- AURKB (aurora kinase B)
- SH2B3 (SH2B adaptor protein 3)
- SEMA3A (semaphorin 3A)
- NDC80 (NDC80 kinetochore complex component)
- MERTK (MER proto-oncogene, tyrosine kinase)
- CLEC10A (C-type lectin domain containing 10A)
- LAMTOR5 (late endosomal/lysosomal adaptor, MAPK and MTOR activator 5)
- KHDRBS1 (KH RNA binding domain containing, signal transduction associated 1)
- CTCF (CCCTC-binding factor)
- SIRT4 (sirtuin 4)
- SIRT3 (sirtuin 3)
- PRAME (PRAME nuclear receptor transcriptional regulator)
- NUP62 (nucleoporin 62)
- BBC3 (BCL2 binding component 3)
- INTU (inturned planar cell polarity protein)
- DESI1 (desumoylating isopeptidase 1)
- DLL1 (delta like canonical Notch ligand 1)
- ASCC1 (activating signal cointegrator 1 complex subunit 1)
- DCTN4 (dynactin subunit 4)
- GOLM1 (golgi membrane protein 1)
- QRSL1 (glutaminyl-tRNA amidotransferase subunit QRSL1)
- MAP1LC3B (microtubule associated protein 1 light chain 3 beta)
- KISS1R (KISS1 receptor)
- ORAI1 (ORAI calcium release-activated calcium modulator 1)
- UCN3 (urocortin 3)
- SLC35G1 (solute carrier family 35 member G1)
- CMYA5 (cardiomyopathy associated 5)
- KANSL1 (KAT8 regulatory NSL complex subunit 1)
- MIR100 (microRNA 100)
- H3P40 (H3 histone pseudogene 40)
